Organism: Homo sapiens
Source: MSigDB 2026.2.Hs, WikiPathways

Members (25):
PTPRC FASLG KIT HBE1 KITLG TF GATA1 GYPA EPO CD79A HBD HBG1 CD34 HBZ FAS HBA2 IL3 HBG2 GATA2 TFRC IL3RA HBA1 EPOR HBB GDF11

Gene set: WP_ERYTHROPOIESIS
Erythropoiesis
Exact source: WP5607
